microRNA set: GO0042993 positive regulation of transcription factor import into nucleus
Species: Mus musculus
Database: miEAA, miRWalk GO mature

microRNAs (11):
mmu-let-7b-5p, mmu-miR-124-3p, mmu-miR-136-5p, mmu-miR-140-5p, mmu-miR-15a-5p, mmu-miR-23b-3p, mmu-miR-24-3p, mmu-miR-27b-3p, mmu-miR-324-3p, mmu-miR-34b-5p, mmu-miR-7b-5p
